Relations of Homo sapiens RBM18 in curated interaction databases, through Pathway Commons

RBM18 interacts with ACTA2 (IntAct/BioGRID) [PMID 26186194, 28514442]; CAPZA2 (BioGRID) [PMID 26186194]; CLTRN (IntAct/BioGRID) [PMID 21988832]; CNOT9 (BioGRID) [PMID 33961781]; CNRIP1 (IntAct/BioGRID) [PMID 26186194, 28514442, 33961781]; EPHA3 (IntAct/BioGRID) [PMID 21988832]; GCNT3 (IntAct/BioGRID) [PMID 21988832]; GSN (IntAct/BioGRID) [PMID 26186194, 28514442, 33961781]; HNF4A (BIND) [PMID 14988562]; NDUFAB1 (IntAct/BioGRID) [PMID 21988832]; RIOX2 (IntAct/BioGRID) [PMID 26186194, 28514442, 33961781]; SYT1 (BioGRID) [PMID 33961781]; TAP2 (IntAct/BioGRID) [PMID 21988832]; TMEM214 (BioGRID) [PMID 33961781]; TMOD2 (IntAct/BioGRID) [PMID 26186194, 28514442, 33961781]; UBR3 (IntAct/BioGRID) [PMID 26186194, 28514442, 33961781].